Curated Gene Ontology annotations of one organism
Evidence codes: ISS sequence or structural similarity

mitochondrial inner membrane (cellular component, GO:0005743)
- MT-CYB (Cytochrome b): located in, ISS

Organism: Notocitellus adocetus
